response to acid chemical
Homo sapiens, Harmonizome dataset GO Biological Process Annotations 2015

Any process that results in a change in state or activity of a cell or an organism (in terms of movement, secretion, enzyme production, gene expression, etc.) as a result of a stimulus by the chemical structure of the anion portion of a dissociated acid (rather than the acid acting as a proton donor). The acid chemical may be in gaseous, liquid or solid form. (Gene Ontology, GO_0001101)

Link: http://amigo.geneontology.org/amigo/term/GO:0001101
Set type: biological process

Genes (270):
GIP, MTHFR, SLC10A3, LAMTOR1, CDKN1B, CCL2, AKR1C1, RXRG, RARA, FFAR1, CPT1A, ZEB1, RET, ACSL1, SCAMP3, ADNP2, WNT8A, AANAT, APOE, PDGFC, TH, PTK6, LYN, MDM2, RXRB,
TNF, BCHE, SERPINF1, SFRP1, PDK4, CCL21, TMBIM6, TLR2, SLC6A4, HLCS, SRC, FZD7, ADD1, CDO1, MMP2, LEP, SOD2, GSN, NSMF, BMP6, PAX2, WNT5A, IGF2R, DKK1, FZD10,
IREB2, NDUFA13, STRA8, PIK3C3, PDGFRA, TESC, AKR1C2, SFTPC, ASS1, EPHA3, PTK7, CAPN2, RXRA, PDX1, TRIML2, RPTOR, BRINP2, GNG2, PPARG, GNPAT, SOCS1, WNT2, ABCA1, RRAGC, FZD4,
GIPR, CYP2E1, KRT8, SNCG, EDN1, PDGFRB, RARG, GSS, EGFR, AKR1C3, HTRA2, TWF2, MTOR, SST, KRT13, MEST, AARS1, CYP26B1, ALDH1A2, TNFSF4, RRAGA, CYP17A1, PKD2, ADIPOQ, PDGFA,
CD9, RRAGD, GDAP2, PON1, BAD, SLC22A8, UCP2, WNT5B, LRP6, BDNF, APOB, AQP3, OVCA2, COL6A1, ARG1, NANOG, NTRK3, RBP4, AQP1, NGF, TNC, CYP11A1, BCL2L1, AKR1C4, IGFBP2,
GNB1, LTK, ABL2, CD38, MGMT, XRCC5, RELA, AQP2, RPS6KB1, ATP2B4, CDH1, MICB, ADCY6, IL6, TACR1, LAMTOR4, ATP6V0E1, SLC38A9, GPX1, KMT2E, PTGER2, COL1A1, HOXA1, PTGDR, OTC,
CHUK, ASIC2, CPS1, SIPA1, HOXA2, PDGFD, CPEB3, FFAR3, AACS, WNT10B, MBP, UBR1, WNT7B, TNFRSF1A, YY1, SPARC, CYBA, PPARGC1A, LAMTOR3, CTSH, GATA4, MMP3, SERPINA7, PDK3, DHFR,
FFAR2, KLF4, PHC1, WNT3A, HSD17B2, INSIG2, ZNF35, NCOA1, OSR1, SLC22A6, ICAM1, WNT8B, CCL19, NTRK1, CPEB4, TBX1, UBR2, COL5A2, NEURL1, SOX2, SLC1A2, KCNK4, CCR7, TMEM161A, XBP1,
LAMTOR2, WNT6, ITGA2, TGFBR3, CFL1, DNAAF2, DUSP1, SCGB1A1, PAX6, ABCC2, SNW1, DNMT3A, DNMT1, BRINP3, LAMTOR5, SETX, CEBPB, PTK2B, ASCL1, COL4A1, COL1A2, RRAGB, NR1H4, E2F1, PTCH1,
TIE1, COL16A1, OGG1, OR51E2, SOX9, AVPR1A, PTGFR, GDAP1, SH3BP4, TYMS, WNT9B, OGT, IGFBP7, WNT9A, CCN2, GPRC6A, NRF1, HMGCL, PID1, TRIM16, CPEB1, FGFR4, WNT3, DNMT3B, COL3A1,
CCNB1, OXT, WNT11, CYP26A1, FABP3, PDGFB, CLK2, ASNS, SERPINA1, CDKN2D, IPO5, EGR1, PTGES, DGAT2, ASXL1, BRINP1, SREBF1, COL18A1, ACER2, PTGS2
